Cornelia de Lange syndrome 6
Homo sapiens, Rat Genome Database disease ontology annotations

A Cornelia de Lange syndrome characterized by malformations affecting multiple systems that has material basis in heterozygous mutation in the BRD4 gene on chromosome 19p13.

Identifier: DOID:0060970
Synonyms: CDLS6
Parent terms: is a autosomal dominant disease; is a Cornelia de Lange syndrome
Evidence codes: IAGP association of genotype and phenotype

Genes annotated directly (2):
- BRD4 (bromodomain containing 4): IAGP from ClinVar; IAGP from OMIM; IAGP from ClinVar PMID:25741868; 1 more
- AFF4 (ALF transcription elongation factor 4): IAGP from ClinVar PMID:25741868
